# Neonatal ichthyosis-sclerosing cholangitis syndrome

Organism: Homo sapiens
Source: Orphanet rare diseases and associated genes

Neonatal ichthyosis-sclerosing cholangitis (NISCH syndrome) is a very rare complex ichthyosis syndrome characterized by scalp hypotrichosis, scarring alopecia, ichthyosis and sclerosing cholangitis.

Associated genes (1):
- CLDN1 (claudin 1): disease-causing germline mutation(s) (loss of function), PMID:15521008

Identifier: ORPHA:59303
Parent terms: is a Autosomal ichthyosis syndrome with prominent hair abnormalities; is a Genetic biliary tract disease; is a Sclerosing cholangitis
